Organism: Rattus norvegicus
Source: Rat Genome Database disease ontology annotations
Evidence codes: ISO sequence orthology

Genes annotated directly (2):
- Idh2 (isocitrate dehydrogenase (NADP(+)) 2): treatment, ISO PMID:27469509
- D2hgdh (D-2-hydroxyglutarate dehydrogenase): ISO from ClinVar PMID:25741868

Disease: D-2-hydroxyglutaric aciduria
An 2-hydroxyglutaric aciduria that involves developmental delay, seizures, weak muscle tone (hypotonia), and abnormalities in the largest part of the brain (the cerebrum), which controls many important functions such as muscle movement, speech, vision, thinking, emotion, and memory.
Identifier: DOID:0050575
Synonyms: D-2-alpha hydroxyglutaric aciduria; D2HGA
Parent terms: is a 2-hydroxyglutaric aciduria
Child terms with annotated genes: D-2-hydroxyglutaric aciduria 1 (1); D-2-hydroxyglutaric aciduria 2 (1)
